Organism: Escherichia coli K-12
Source: Gene Ontology annotations
Aspect: molecular function
Evidence codes: IEA electronic annotation; NAS non-traceable author statement

Genes annotated directly (1):
- cysA: enables, IEA

Complexes and other annotated entities (2):
- Sulfate/thiosulfate ABC transporter complex, cypP variant: enables, NAS PMID:7608089
- Sulfate/thiosulfate ABC transporter complex, sbp variant: enables, NAS PMID:7608089

GO term: ABC-type thiosulfate transporter activity
Enables the transfer of a solute or solutes from one side of a membrane to the other according to the reaction: ATP + H2O + thiosulfate(out) = ADP + phosphate + thiosulfate(in).
Identifier: GO:0102025
Synonyms: thiosulphate ABC transporter activity
Parent terms: is a thiosulfate transmembrane transporter activity; is a ABC-type transporter activity
